Disease: Coloboma of the Retina
Species: Homo sapiens
Database: DisGeNET, all sources
UMLS: C3540764
Class: Disease or Syndrome

Score 0.1 to 0.3 (54):
- PAX2 (paired box 2)
- YAP1 (Yes1 associated transcriptional regulator)
- ACTB (actin beta)
- AKT1 (AKT serine/threonine kinase 1)
- BMP4 (bone morphogenetic protein 4)
- CHN1 (chimerin 1)
- FGF3 (fibroblast growth factor 3)
- PAX6 (paired box 6)
- PTEN (phosphatase and tensin homolog)
- RBP4 (retinol binding protein 4)
- SALL1 (spalt like transcription factor 1)
- SHH (sonic hedgehog signaling molecule)
- TFAP2A (transcription factor AP-2 alpha)
- NAA10 (N-alpha-acetyltransferase 10, NatA catalytic subunit)
- CASK (calcium/calmodulin dependent serine protein kinase)
- PIGL (phosphatidylinositol glycan anchor biosynthesis class L)
- GDF3 (growth differentiation factor 3)
- SEMA3E (semaphorin 3E)
- KIAA0586 (KIAA0586)
- ZEB2 (zinc finger E-box binding homeobox 2)
- WASHC5 (WASH complex subunit 5)
- MAFB (MAF bZIP transcription factor B)
- PUF60 (poly(U) binding splicing factor 60)
- RAB3GAP1 (RAB3 GTPase activating protein catalytic subunit 1)
- RAB18 (RAB18, member RAS oncogene family)
- ZNF423 (zinc finger protein 423)
- RPGRIP1L (RPGRIP1 like)
- RAB3GAP2 (RAB3 GTPase activating non-catalytic protein subunit 2)
- C2CD3 (C2 domain containing 3 centriole elongation regulator)
- CCDC22 (CCC complex scaffolding subunit CCDC22)
- TBX22 (T-box transcription factor 22)
- TMEM216 (transmembrane protein 216)
- DACT1 (dishevelled binding antagonist of beta catenin 1)
- TMEM138 (transmembrane protein 138)
- AHI1 (Abelson helper integration site 1)
- BCOR (BCL6 corepressor)
- MKS1 (MKS transition zone complex subunit 1)
- CHD7 (chromodomain helicase DNA binding protein 7)
- HHAT (hedgehog acyltransferase)
- INPP5E (inositol polyphosphate-5-phosphatase E)
- SALL4 (spalt like transcription factor 4)
- CC2D2A (coiled-coil and C2 domain containing 2A)
- PORCN (porcupine O-acyltransferase)
- TMEM237 (transmembrane protein 237)
- TMEM231 (transmembrane protein 231)
- CEP290 (centrosomal protein 290)
- COL25A1 (collagen type XXV alpha 1 chain)
- TMEM67 (transmembrane protein 67)
- CEP41 (centrosomal protein 41)
- C12orf57 (chromosome 12 open reading frame 57)
- TBC1D20 (TBC1 domain family member 20)
- B3GLCT (beta 3-glucosyltransferase)
- CLDN19 (claudin 19)
- CEP120 (centrosomal protein 120)

Score below 0.1, mostly text-mined (4):
RARA SOX2 SPINT2 KDM2B
